# sphingomyelin metabolic process

Organism: Canis lupus familiaris
Source: Gene Ontology annotations
Aspect: biological process
Evidence codes: IBA biological aspect of ancestor; IEA electronic annotation

The chemical reactions and pathways involving sphingomyelin, N-acyl-4-sphingenyl-1-O-phosphorylcholine, any of a class of phospholipids in which the amino group of sphingosine is in amide linkage with one of several fatty acids, while the terminal hydroxyl group of sphingosine is esterified to phosphorylcholine.

Genes annotated directly (4):
- ENPP7 (ectonucleotide pyrophosphatase/phosphodiesterase 7): involved in, IEA
- SMPD2 (sphingomyelin phosphodiesterase 2): involved in, IBA
- SMPD3 (sphingomyelin phosphodiesterase 3): involved in, IBA; IEA
- SMPD5 (sphingomyelin phosphodiesterase 5): involved in, IBA; IEA

Further genes annotated to more specific terms (15):
- SGMS2 (sphingomyelin synthase 2)
- CERS1 (ceramide synthase 1)
- CERS4 (ceramide synthase 4)
- ABCA8 (ATP binding cassette subfamily A member 8)
- KDSR (3-ketodihydrosphingosine reductase)
- OSBP (oxysterol binding protein)
- SPTLC1 (serine palmitoyltransferase long chain base subunit 1)
- CERS5 (ceramide synthase 5)
- SGMS1 (sphingomyelin synthase 1)
- SMPD4 (sphingomyelin phosphodiesterase 4)
- SMPD1 (sphingomyelin phosphodiesterase 1)
- SMPDL3A (sphingomyelin phosphodiesterase acid like 3A)
- SMPDL3B (sphingomyelin phosphodiesterase acid like 3B)
- SPTLC2 (serine palmitoyltransferase long chain base subunit 2)
- DEGS1 (delta 4-desaturase, sphingolipid 1)

Identifier: GO:0006684
Synonyms: sphingomyelin metabolism
Parent terms: is a phospholipid metabolic process; is a sphingolipid metabolic process
Child terms with annotated genes: sphingomyelin catabolic process (7); sphingomyelin biosynthetic process (11)
